# hindgut diverticulum mesenchyme

Organism: Mus musculus
Source: Alliance of Genome Resources curated wild-type expression
Aspect: anatomical structure

Genes expressed here (4):
- Dkk1 (dickkopf WNT signaling pathway inhibitor 1): (TS13, RNA in situ) PMID:10495270
- Foxf2 (forkhead box F2): (TS15, RNA in situ) PMID:14745957
- Msx1 (msh homeobox 1): (TS13, RNA in situ) PMID:27435625
- Msx2 (msh homeobox 2): (TS13, RNA in situ) PMID:27435625

Identifier: EMAPA:16252
Parent terms: is a gut mesenchyme; part of hindgut diverticulum
